Organism: Caenorhabditis elegans
Source: WormEnrichr library RNAi Phenotypes WormBase 2018
Set type: genes associated with a phenotype

Genes (170):
aco-2, acs-1, act-1, act-2, act-3, act-4, act-5, agef-1, air-1, algn-2, apb-1, arf-1, atad-3, atp-1, atp-2, atp-3, atp-4, atx-2, C02F5.12, C49A9.9, ccf-1, cdk-1, cgh-1, copa-1, copb-1,
copb-2, copd-1, copg-1, copz-1, cul-2, cul-5, cyk-3, cyk-4, dgtr-1, dlc-1, dut-1, dyn-1, E02H9.3, E03H4.8, ect-2, eef-1G, eef-2, efr-3, emb-9, evl-20, F15D3.4, F21D5.7, F49C12.12, F59C6.12, fars-1,
fdps-1, ggtb-1, gld-3, gna-2, hmgr-1, hmgs-1, hrpr-1, hsp-1, hsp-90, ify-1, ipgm-1, itr-1, K10F12.6, kdp-1, kin-18, kin-19, let-526, let-754, let-765, lgc-46, lin-3, lin-45, mat-3, mfsd-13.2, mpk-1,
mrg-1, mup-2, ndub-10, nmt-1, nmy-2, noca-1, nsf-1, oops-1, orai-1, osgn-1, ostd-1, pab-1, pas-3, pas-6, pat-10, pat-3, pat-4, pbs-3, pbs-4, pbs-6, pbs-7, perm-1, perm-5, pes-8, plc-1,
plc-3, plk-1, ppk-1, pqn-80, puf-11, puf-3, R186.3, R186.8, rab-1, rbx-2, rho-1, rmd-1, rnr-2, rog-1, rpl-7A, rpn-1, rpn-2, rpn-3, rpt-1, rpt-3, rpt-4, rpt-5, sar-1, sca-1, sec-12,
sec-16A.1, sec-23, sec-24.1, sec-61.A, sly-1, smgl-1, snap-1, snap-29, spcs-2, spcs-3, spin-2, srpa-68, stt-3, syx-4, szy-4, T01C3.11, T02H6.3, tat-5, tbg-1, thoc-2, timm-23, tkr-3, tln-1, tpxl-1, ttr-14,
unc-45, uri-1, use-1, vha-1, vha-10, vha-13, vha-14, vha-16, vha-17, vha-19, vha-2, vha-4, vha-8, vha-9, wee-1.3, Y54F10AR.1, Y73B3A.18, ykt-6, ZK686.3, zmp-2

Gene set: oocyte septum formation variant WBPhenotype:0001810
